# segmentation

Organism: Macaca mulatta
Source: Gene Ontology annotations
Aspect: biological process
Evidence codes: IEA electronic annotation

The regionalization process that divides an organism or part of an organism into a series of semi-repetitive parts, or segments, often arranged along a longitudinal axis.

Genes annotated directly (1):
- DVL2 (dishevelled segment polarity protein 2): involved in, IEA

Further genes annotated to more specific terms (35):
- COBL (cordon-bleu WH2 repeat protein)
- CRB2 (crumbs cell polarity complex component 2)
- DLL1 (delta like canonical Notch ligand 1)
- FOXB1 (forkhead box B1)
- FOXC1 (forkhead box C1)
- FOXC2 (forkhead box C2)
- FZD5 (frizzled class receptor 5)
- HES5 (hes family bHLH transcription factor 5)
- IRX1 (iroquois homeobox 1)
- IRX2 (iroquois homeobox 2)
- IRX3 (iroquois homeobox 3)
- MESP1 (mesoderm posterior bHLH transcription factor 1)
- MESP2 (mesoderm posterior bHLH transcription factor 2)
- NEUROG1 (neurogenin 1)
- NKX3-1 (NK3 homeobox 1)
- NRP2 (neuropilin 2)
- OSR1 (odd-skipped related transcription factor 1)
- PLXNA2 (plexin A2)
- PPP2R3A (protein phosphatase 2 regulatory subunit B''alpha)
- SEMA3C (semaphorin 3C)
- SEMA3F (semaphorin 3F)
- TAF10 (TATA-box binding protein associated factor 10)
- TASOR (transcription activation suppressor)
- TBX18 (T-box transcription factor 18)
- TBX3 (T-box transcription factor 3)
- TBXT (T-box transcription factor T)
- TDRD1 (tudor domain containing 1)
- TDRD5 (tudor domain containing 5)
- TDRD6 (tudor domain containing 6)
- TDRD7 (tudor domain containing 7)
- TDRKH (tudor and KH domain containing)
- TIFAB (TIFA inhibitor)
- TIGD5 (tigger transposable element derived 5)
- WNT5A (Wnt family member 5A)
- ZIC3 (Zic family member 3)

Identifier: GO:0035282
Parent terms: is a regionalization
Child terms with annotated genes: somitogenesis (15); blastoderm segmentation (13); segment specification (7); central nervous system segmentation (1); trunk segmentation (2)
